Organism: Caenorhabditis elegans
Source: TF2DNA, genes with a predicted binding site upstream (part 1 of 5)

Predicted targets (14556):
sdz-14, F16B12.4, srv-21, fmil-1, clec-233, ZK180.5, cylc-2, nhr-219, ZC302.3, dhs-30, F36A4.3, cst-2, eef-1B.2, dlc-2, B0228.6, sdz-16, gst-41, ngp-1, F23D12.11, T03D3.5, rab-21, nmy-1, T27E7.3, irld-41, rsr-2,
tbx-36, K08B5.1, R12C12.10, dct-19, elo-1, taf-11.2, gcy-25, ttr-49, C17D12.5, clec-229, K07A1.20, C05B5.4, srh-115, F56A4.10, Y45G12C.4, Y92H12BR.7, F28G4.2, ddx-19, mpz-6, str-123, sru-36, sup-35, str-182, ZK742.6, F55G7.3,
C14B1.3, kcnl-1, C16D6.3, C17E4.10, B0285.3, str-44, Y44A6D.6, ets-7, F28H6.6, F35D2.3, ptp-5.2, T26H5.4, pho-12, T02H6.5, wbp-4, ugt-6, C36C5.15, dcap-1, vps-36, Y66D12A.16, Y54G9A.9, C26E1.1, Y40B10A.5, Y22D7AR.7, cdk-11.2,
rcor-1, pugs-3, aqp-6, B0336.13, rbm-3.1, Y48G8AR.3, hmg-5, gtnt-10, K09C8.8, nhr-276, B0207.10, F02H6.4, C05D11.13, F36H12.13, dyf-11, clec-21, C12D12.4, cgp-1, C35E7.7, srx-22, clec-234, clec-144, chs-1, F13D12.8, Y17G9B.2,
noca-2, cht-2, wdr-5.2, Y87G2A.25, R12C12.9, Y73C8B.5, K08C7.6, arrd-24, T11F9.7, F56C3.4, C48D5.3, rpb-3, zwl-1, T27E4.1, F54E4.4, Y66D12A.19, F55G11.10, str-131, srt-52, F07C4.6, lact-8, F35F10.4, dyci-1, F32D8.3, set-21,
klp-18, twk-25, Y46G5A.36, nas-31, basl-1, D2096.6, Y26G10.4, ZK84.4, tba-8, Y71A12B.8, C13A2.9, fbxa-147, C17H12.3, F23A7.5, Y54E10A.11, elb-1, idhg-2, Y34D9A.8, cls-1, srd-21, col-142, C08B6.6, lmn-1, kqt-1, fbxl-4,
F19B2.5, srz-16, str-74, B0294.1, knl-3, srg-26, ule-4, Y54E10A.6, str-162, C09E8.4, ZK643.7, C29F7.1, nhr-273, zig-2, pygl-1, str-165, F48E8.4, wshc-4, taf-10, nspf-2, fecl-1, egl-2, F45D11.16, srg-42, F21C10.6,
kca-1, mma-1, Y18H1A.4, sra-14, F32H2.8, F42E11.3, C18D11.3, C01G6.9, K11C4.2, hum-6, Y1A5A.1, ints-7, Y54F10BM.20, idpp-13, ZK1248.20, srg-22, mrpl-55, ham-3, F17E5.2, R09A1.3, col-164, C06H5.11, scd-2, pals-9, Y73B6BL.22,
sru-8, ceh-39, pak-1, mecr-2, urb-1, fox-1, age-1, T08D2.6, F02A9.1, umps-1, acox-3, T05G5.5, F23B2.10, F36H9.4, F13A2.1, F21C10.9, C07E3.10, F23C8.11, F53G12.4, fbxa-188, M02D8.7, adah-1, srw-86, srxa-8, Y46G5A.14,
F12A10.9, F22E5.12, dap-3, pud-3, T25B9.4, F15D3.9, K08D8.9, F35H8.12, Y116A8C.3, nhr-166, abhd-11.1, AH9.4, K04A8.1, hpo-9, T12B3.2, serp-1.1, 21ur-13395, fbxa-200, F54D10.4, fbxa-28, aakg-1, Y40H7A.10, fbxa-166, K03B4.8, srj-26,
B0507.2, srd-70, B0507.4, Y6G8.5, col-154, fbxa-62, hxk-3, Y50E8A.2, F35E2.1, Y50D4B.6, str-55, pqn-36, Y23H5B.12, srh-296, ptrg-1, Y73C8B.2, ZK484.3, F22H10.5, nlp-36, H06H21.8, hsr-9, srxa-6, ate-1, Y55F3C.9, R07E3.4,
F55G7.4, sup-17, dnj-23, Y53F4B.17, Y94H6A.3, delm-1, K09A9.8, Y57G11C.51, D2021.4, acbp-1, ptr-17, unc-77, C15C8.4, C44C10.6, trhr-1, fbxa-80, ZK829.1, K02E10.6, egg-6, C16C8.4, str-227, fbxa-102, Y54G2A.49, gtnt-41, srh-47,
F31D5.7, Y113G7B.27, T25D3.4, imph-1, C26E6.12, rog-1, srh-170, srt-36, H25K10.4, hot-5, ubl-5, mboa-5, B0034.5, srv-5, moc-5, mrpl-28, srsx-37, fbxa-36, cutl-16, T05C12.15, tmem-131, usp-39, C23H3.5, srz-79, srw-57,
ZK177.9, aipl-1, sir-2.1, gst-4, T07D3.6, ctps-1, srg-16, gly-14, rfc-1, moa-2, R12B2.7, fbxa-59, C06E2.2, T20D4.3, amx-1, jkk-1, nlp-6, unc-30, F18A11.5, F44E7.3, nhr-158, dlk-1, asna-2, cdh-7, F45F2.9,
F47C12.7, nhr-141, srx-2, cogc-3, Y59A8B.21, srdf-3, nhr-85, F08A8.5, Y71F9AL.2, rpn-10, nssp-53, ZK1290.14, srj-55, C25F9.13, C32E8.1, F35H8.2, sbds-1, paqr-3, srv-24, F14H3.4, sma-10, F14D2.7, atln-1, Y116F11B.8, dct-18,
qns-1, twk-46, aaim-1, mboa-3, 21ur-12508, znf-782, K07B1.8, aagr-2, F22E5.17, spe-19, F47B8.3, mrps-18A, D1086.8, Y47D3A.21, K10H10.4, pgp-11, sto-5, srlf-12, nssp-4, vab-1, pkc-2, mex-1, gtnt-8, gtf-2H2C, fbxb-10,
Y47D9A.5, flp-10, C18E9.9, C03E10.1, cal-1, acd-4, ugt-11, C14C10.1, ints-9, oct-2, rgs-11, cyp-29A3, ntc-1, clpr-4, gcy-12, T22C8.1, F59A3.13, cri-2, aptf-2, ZK813.3, famp-1, F19F10.1, Y76G2A.2, fat-4, mob-2,
unc-51, dyn-1, 21ur-15319, irld-52, H29C22.1, fbxb-13, T09F5.2, osm-1, F37A8.2, gmeb-1, his-39, nhr-182, Y54E10BL.3, pab-2, C25H3.8, F53C11.4, F35C8.5, ugt-66, msp-51, asb-1, F54D11.4, F22B7.3, F41C3.1, ifa-3, T20B12.7,
srx-111, clec-97, mrps-17, E02H4.2, aly-1, dpf-1, srdf-2.1, F58D12.5, sams-5, scl-24, T25E12.16, T14F9.2, K07A1.17, sax-3, btb-15, tsr-1, msp-53, AH10.4, sru-35, R02E12.5, str-77, msp-56, akir-1, igcm-2, srt-24,
clec-109, daf-4, C35D6.4, uroc-1, B0511.12, F10G7.5, nhr-49, gst-30, kmo-1, tig-3, T09B4.3, F18A11.3, acp-4, R02D5.3, Y73B3A.9, rps-15, C30H6.12, Y54G2A.45, rnf-113, srg-69, catp-8, C33F10.1, bus-1, blos-7, clec-72,
F15G9.1, Y47G6A.22, F26A3.4, cebp-1, fat-5, Y32G9A.10, C53A5.9, F58E2.2, mrps-18.C, pap-2, Y48E1B.3, VC5.1, col-124, ZC262.1, C04G6.11, chkr-2, gcsh-2, acr-17, T04G9.7, fbxb-48, B0496.6, icpp-55, ZC506.1, gst-44, ile-1,
Y32H12A.6, nhr-39, Y45F10C.2, nse-4, clec-66, smo-1, F31E8.1, nhr-133, C15H11.13, R160.3, E02C12.12, dnj-17, F53A3.1, fbxa-77, R09D1.12, H35N09.2, F39E9.6, sra-25, srw-140, srx-42, anmt-3, scc-2, W03B1.5, F42A9.3, R13A1.3,
C05C10.7, str-41, Y23H5B.7, prps-1, acds-10, C30F12.2, srh-166, Y54F10BM.13, F49E12.8, daf-6, lin-9, rde-11, C04F12.6, F40G9.8, F15H10.8, Y53C10A.15, F57H12.5, ztf-26, ZK783.5, R08E5.4, rpt-5, nas-36, 21ur-12337, clec-217, twk-4,
fbxa-151, elli-1, dhsl-4, dct-13, Y43C5B.2, F47B8.2, ced-13, C30G4.2, C34D4.2, ZC84.1, R05G9.3, F32E10.5, F22G12.3, mrpl-10, srm-2, C10E2.4, F53G12.11, damt-1, nhr-28, F53F4.12, R02D5.8, gur-4, cutl-26, C01G10.15, ZK1290.7,
W06A7.4, moc-3, phf-30, str-159, tbx-34, etfb-1, F42G8.8, srbc-61, W01A8.2, T02G6.1, stdh-1, F07G6.10, gly-17, Y17D7C.6, F32B5.1, scav-2, R10D12.15, F11D5.1, svh-11, C17E7.13, Y37H9A.5, R11G1.2, Y38E10A.22, gln-2, str-10,
dnc-2, chil-18, C08F8.2, C03A7.12, Y17G9A.2, srh-140, ctg-2, pho-5, cysl-3, tsp-21, Y17G9B.8, ZC196.1, fbxa-60, nbet-1, F58G1.13, nud-1, xrn-1, rimb-1, T03F7.6, col-74, rpt-1, C50E10.2, ZK813.7, cwn-2, athp-2,
T06D10.3, crml-1, K05C4.5, glb-31, ppfr-1, timm-17B.2, F35G12.12, srh-72, cpn-4, mbk-2, srd-43, F19G12.10, rbm-34, R03H10.5, F34D10.3, usp-5, C04F5.9, orc-4, W04G3.12, ifc-2, K06H7.7, paxt-1, mtm-6, ZK673.4, ZK783.6,
Y39F10C.2, cdc-5L, Y57G11C.21, F31A9.2, C45B2.2, hacd-1, F40A3.7, Y39A3CR.5, otpl-8, gtf-2E2, C31H5.7, F14D2.14, T13G4.4, scl-25, got-1.1, Y67D2.5, Y38E10A.20, gla-3, nxf-2, BE10.5, lmp-2, str-96, srg-64, prk-1, ZC123.1,
srh-250, fre-1, best-17, F39B2.3, ZK154.5, C27H5.6, sri-21, T22F7.1, W02D9.9, srt-45, sax-7, Y24D9B.1, srg-57, sru-26, dhs-16, W10C6.2, Y54F10BM.6, C05E11.7, F14H12.3, ZK154.1, rps-17, lec-10, F13H10.6, mrp-1, skr-19,
Y42G9A.2, ZC239.14, srd-25, nmat-1, ZC449.2, Y48G10A.2, srp-1, klp-11, T22D1.18, F18E9.7, W10G11.1, fbxb-62, dpf-7, F18E9.1, nex-4, drd-50, coa-3, srx-46, bus-28, F40F8.1, rap-2, Y57G11C.499, gtnt-56, rabi-1, str-145,
eor-1, str-160, flp-19, fbxa-10, unk-1, sre-39, Y52E8A.2, lin-11, F46C8.8, W05H7.2, srbc-70, Y4C6B.4, str-78, F33E2.7, nep-25, fbxb-103, F53A2.3, sre-14, tba-4, str-111, clec-31, fig-1, H38K22.4, ZK856.14, sel-7,
C01B9.1, ncr-1, pxf-1, skr-5, rmd-5, hda-2, eif-2Bdelta, spp-8, F40A3.4, grdn-1, ech-1.1, T10E9.2, M151.7, B0205.8, ucr-2.3, npp-24, miz-1, F53A2.1, F44E2.3, H17B01.2, K08C9.6, F20D6.2, srw-94, srlf-5, C25F6.8,
str-258, end-1, K04G11.1, ZK682.7, hda-4, tin-10, C08F11.17, srv-13, Y110A2AL.4, srz-42, F53E10.6, F48G7.5, sre-6, Y51H4A.1, C39B10.7, T23B12.6, nca-2, maph-1.2, pcf-11, F22E5.1, vglu-3, K09C8.7, srt-18, chil-3, C02F12.8,
B0432.9, nhr-249, Y23B4A.1, nep-5, math-40, ugt-27, aars-2, Y116A8A.7, abt-6, Y53G8AR.5, C47E8.4, ceh-57, pmp-5, T27A8.3, T04C12.11, chil-2, srx-105, oac-50, col-138, K10C2.2, Y18D10A.22, drd-5, Y38F2AR.10, F13A7.11, mdt-8,
lin-37, F45E6.1, clec-248, Y1A5A.2, K08E7.4, cpg-23, nola-3, W06B4.1, ifd-1, Y65B4A.7, mfb-1, Y48G1C.13, Y106G6D.2, C05B5.11, C16C4.1, C40C9.3, trpp-4, irld-39, T10H9.1, Y11D7A.5, txt-3, D2030.2, C31B8.16, F35F11.3, C17B7.12,
sra-31, H20J04.4, hlh-4, B0403.3, srlf-10, T08G3.11, F14D7.6, srh-92, ing-3, T13F3.8, spe-38, pgp-6, Y57G11C.3, F10E9.7, irld-26, Y104H12D.2, clc-28, col-62, twk-42, F13A7.12, T06E6.10, sre-42, tsp-11, lido-14, F22B5.10,
irld-53, math-19, srxa-12, srz-90, fbxa-74, ZC204.13, cks-1, dph-3, ZK938.1, ddx-10, T23G11.7, F55D12.6, rabn-5, lep-2, T27C10.8, sec-3, ppw-1, C17F3.3, T03F6.6, cest-7, str-61, W02D7.6, hgrs-1, F40F11.3, K04G11.3,
rsf-1, srx-60, H05C05.1, rde-1, tmc-1, M18.3, C44H4.8, ctg-1, T28D6.4, T15B7.8, C01G10.5, twk-36, F41C6.3, blos-4, K07A12.1, orc-2, mltn-8, ttbk-8.2, rpn-13, cyp-14A3, thn-5, let-2, glam-4, F53B3.5, unc-108,
R102.4, dpy-30, F47C12.8, col-174, Y71G12B.7, T06G6.8, sru-12, vha-9, B0416.10, ifb-2, Y105E8A.28, dmd-4, lsm-6, Y46E12BR.1, ptr-2, acs-10, png-1, srg-44, gly-5, abu-5, daf-8, Y56A3A.28, ags-3, F46C3.2, F20B6.6,
tipn-1, F37A4.1, gbf-1, srh-241, daao-1, fbxa-158, gldi-9, ifg-1, T01C8.3, ZK593.2, ZK1240.5, nhr-56, pigs-1, F26G1.10, F07D3.3, msd-1, clec-86, srb-7, tab-1, vgln-1, E02H1.1, ave-1, fbxc-19, sepa-1, slc-25A51,
npr-7, bir-2, rsr-1, irg-6, ucr-2.2, scrm-7, cle-1, zip-7, mlc-2, F44B9.8, Y105C5B.9, prx-11, nsy-4, pgl-2, pqn-52, C50H2.5, phaf-1, C17H12.8, acdh-4, C40H1.8, sgcb-1, oac-40, W03D8.8, F28C10.1, C13C4.8,
cepr-104.1, str-101, R186.8, F56D6.6, F21D9.3, ztf-8, M05D6.2, Y25C1A.14, C04E12.4, C14H10.2, F32D8.8, clec-258, T19B10.12, che-14, grh-1, apc-10, K04C2.5, R53.8, nhr-247, Y7A5A.20, T26A5.6, F02E11.7, F12E12.1, F13A2.2, cnc-8,
srrt-1, ZC204.14, itx-1, ZK1127.12, Y59A8B.12, F36G9.13, C39B5.10, dcr-1, psf-2, Y102A5C.36, ceh-86, casy-1, gtnt-42, ZK813.4, xpo-3, nssp-29, srw-134, fbxa-208, vps-39, nssp-87, srx-31, Y51A2B.5, lron-7, sulp-8, srx-130,
dpy-19, linc-29, prp-31, fbxa-165, oac-27, Y6E2A.1, F47B8.18, cpx-1, R13D11.11, Y105E8A.27, slcf-1, shw-3, ahcy-1, egl-27, ndx-2, cbp-3, T23B3.2, C48B4.13, K08D10.11, B0511.2, irld-31, tag-307, atfs-1, chw-1, srx-78,
ttr-18, W10G6.6, eva-1, ilc-17.1, mig-23, tag-4, B0334.10, K07C11.10, ego-2, C16B8.3, F30A10.14, fbxa-128, nas-25, ubxn-6, Y73B6A.3, F19C7.3, Y106G6H.16, ZK1225.2, Y105C5A.15, rpb-2, F54F7.8, nlr-1, Y26D4A.3, M88.4, C47F8.1,
rnr-2, dnj-12, vha-11, clec-3, srh-57, ZC8.6, efr-3, prmt-9, clpr-3, fbxa-185, Y49E10.16, F26D11.12, fbxc-47, str-255, F01G12.1, cyp-14A5, gcy-13, irld-17, sel-9, T11F8.5, lab-2, rpl-28, cutl-29, Y37E11B.2, R10E11.6,
Y46E12A.2, cmtr-1, C16A11.7, Y38E10A.28, ZK858.2, metl-9, nhr-96, skr-3, msrp-4, nhr-89, vab-8, jnk-1, aatf-1, F44E5.15, Y48G9A.9, vps-53, K06H7.1, Y66C5A.1, srw-31, ZK930.4, str-250, C47E12.12, skpt-1, K12H6.7, ssp-9,
wrk-1, F36F2.8, F56H1.3, ipp-5, F59A7.8, C52A11.3, F13E9.19, nhr-205, sri-20, unc-2, W03D8.10, pfd-2, F52G3.5, epg-3, F23F1.5, acs-2, zipt-9, egl-26, dmd-5, K09C8.2, R05D7.3, C34C12.8, T25G12.3, T20D4.10, K07A3.3,
twk-30, R03G8.3, tac-1, rpl-29, W06D11.3, Y5H2A.1, Y55D5A.1, Y47D7A.11, C12D8.13, K06A4.10, fnta-1, mrps-12, srw-85, oac-32, F19H6.6, snf-11, C06E7.2, acc-2, hgap-1, irld-9, gcy-23, spp-6, cld-1, F53C3.7, Y45F3A.1,
F32G8.3, ZK688.9, R12C12.5, nhr-137, col-183, col-140, str-92, C27A2.8, F41G3.19, klp-15, T05A7.1, ztf-31, maph-9, H39E23.2, flp-26, ZC317.2, C25F9.4, H05L14.1, oac-24, Y82E9BL.1, rmd-1, C35A5.3, sra-28, unc-37, wht-3,
vep-1, aman-2, ugt-67, col-127, C09E9.1, nlp-47, unc-78, bath-29, col-116, Y116A8A.4, nra-1, C12D5.9, M151.9, meic-1, eak-4, gphr-1, R04B3.2, C07E3.8, C09B7.2, srh-63, valv-1, K05F1.10, C03C10.9, F46G11.6, kvs-4,
C01A2.1, ZK669.3, K04G7.1, papl-1, sra-23, yop-1, uig-1, srh-209, clec-47, pbrm-1, C01G10.4, best-24, C14A11.6, dolk-1, nhr-227, ZK1053.6, syf-3, H31G24.3, exos-2, nhr-264, bath-2, F48G7.8, ZK1053.1, ZK380.2, srbc-66,
clec-169, Y105C5A.17, F07A5.4, pqn-27, Y51H4A.937, T26G10.8, F20G2.6, kin-2, srh-131, fbxb-77, C43E11.12, nep-7, srz-48, rha-2, F56A4.5, nob-1, clc-7, epic-3, teg-4, F26C11.4, T08G11.2, nspg-6, clec-124, T05H4.4, Y15E3A.5,
Y54E2A.8, C45B11.6, algn-13, sqrd-1, F07H5.7, acs-21, slrp-1, tsen-2, C08F11.12, Y32H12A.1, dyf-5, srt-33, ceh-8, sri-77, numr-1, sid-1, clec-204, F56H6.2, mab-10, cdc-50.B, F09C12.2, txt-19, mig-21, H14E04.4, E03H12.5,
Y119C1A.1, srh-298, F55C12.6, cest-15, cyp-13A1, F41B4.3, agt-2, F41C3.6, ndx-8, moc-6, ekl-5, C41G6.16, mcm-3, spe-57, K01D12.1, Y49F6B.8, T02E9.6, Y97E10AR.4, D2085.7, W04C9.2, rnf-5, F36A4.4, F11D5.6, rpl-17, Y51H4A.935,
K04H8.2, drh-1, nep-19, C02B10.6, smex-1, F53C11.1, F31E9.6, ccz-1, C16E9.1, srt-15, Y48G1BR.1, arx-6, C01A2.4, col-46, rps-5, chil-26, B0457.2, M03C11.1, T28H11.7, haf-6, srz-38, col-108, F46F5.16, ZC196.4, ZC581.2,
T03F6.9, hrg-6, ZK858.5, sdz-21, F56A11.7, rps-19, C08F8.13, Y18D10A.3, T23B5.4, C08B6.11, ptp-5.1, obr-3, F11D5.5, Y49F6B.9, nhr-142, mif-2, srw-113, W03C9.8, F53H4.3, cwp-3, F10C1.9, best-15, K04G2.9, picd-1, srt-68,
Y18D10A.21, suox-1, 21ur-11407, F48F7.3, rib-2, Y71H2AM.12, F56F4.8, tra-4, T16G1.3, C10C6.7, F17E9.5, srbc-23, srd-34, F16C3.1, B0464.6, K09E3.7, Y54G11A.2, prmt-5, mks-3, clec-232, W02B3.4, F56A6.5, C32D5.10, lsd-1, F21A3.2,
Y52E8A.6, magi-1, math-21, hil-3, gid-8, T15B7.1, clec-211, fbxb-92, K09D9.9, snt-7, T02H6.1, F45D11.1, R05A10.3, map-2, nas-33, 21ur-181, C36E8.6, pitp-1, tag-191, lido-13, F44A2.7, E04F6.10, twk-37, B0495.7, vem-1,
irld-35, orc-3, znf-706, Y17G7B.3, dnc-1, R160.5, dach-1, K09A11.1, arp-1, nhr-121, nspa-4, gtnt-40, ins-2, F09E5.8, T06H11.2, cest-9.1, K08B12.1, dop-5, C03B1.9, brc-2, ncs-6, Y49F6C.2, Y94H6A.7, F43G9.4, mop-25.2,
R08C7.8, clec-95, K01A2.5, spat-1, sdz-25, pid-5, srw-141, faah-2, dnj-25, T11G6.7, fbxb-114, Y116A8B.4, ltah-1.2, H09F14.1, clc-19, dlc-1, E03H4.3, T27A10.6, C50F4.10, C27D8.1, lag-1, 21ur-15405, glt-5, col-184, F56F4.3,
fars-1, msp-79, Y53F4B.11, C01G10.18, math-34, pho-11, T04F3.3, Y38E10A.14, C55A1.11, chp-1, mys-2, vps-13D, F09E5.7, pals-13, glh-1, srx-119, C36B7.5, sru-18, K01D12.8, str-148, adr-1, cyp-33E3, F08F1.9, K09F6.6, F49F1.9,
Y17G7B.12, C27H6.8, ssp-37, ets-6, F33E2.4, hpo-28, col-111, K11H3.8, Y39B6A.32, F41E6.15, shn-1, F49H6.8, T27F6.10, F02E9.7, smk-1, srxa-14, C14A6.12, W02D9.8, C08B6.8, tsp-4, srg-47, gana-1, sulp-3, ctn-1, srh-1,
Y40H7A.4, duo-1, zipt-13, C46F11.5, gap-2, rnh-1.2, arg-1, R06F6.12, dsc-1, rpl-5, F54B3.4, T04A6.2, chaf-2, ZC395.11, cyb-1, Y51H4A.938, fbxb-38, T10B11.6, igeg-2, Y9C9A.13, ZK1193.4, R06F6.8, ref-2, ned-8, lmp-1,
nspb-3, srv-16, twk-3, C26D10.4, lips-9, tyr-2, ptr-8, copz-1, phka-1, Y106G6G.4, ect-2, fbxa-78, srd-10, gtf-2A2, srw-115, cat-2, M199.8, fbxa-35, zzz-1, sre-31, K10D2.8, F02D10.6, nssp-23, F01E11.17, srh-258,
unc-83, T08G5.15, F20G4.2, R08H2.10, best-11, C39E9.12, clec-148, str-244, F23H12.5, clec-147, wago-5, arrd-2, F25D1.3, C18D11.7, elp-1, F45D3.2, Y57G7A.2, crh-1, F21D5.7, K08D9.5, Y44A6C.1, nssp-35, nhr-87, srj-53, nhr-181,
F07F6.8, Y49E10.18, ucr-1, ilys-2, gpb-2, C27A7.5, lys-9, F32E10.8, tsp-15, F53C3.6, enpp-1, C17G1.14, lgc-24, arc-1, rpn-9, srw-47, F45E1.2, E02C12.9, gpa-18, Y38E10A.3, htt-1, W02C12.2, gst-39, clec-103, C14C6.2,
gnrr-2, pvf-1, pha-1, swsn-3, hdl-1, T02H6.7, Y57G11C.46, R12B2.2, M04C9.2, acl-13, W03F11.5, T24C2.5, srm-5, F27D9.7, hsp-12.3, srz-85, clec-238, C10G8.3, D2062.13, lam-1, K10D3.8, ZK829.7, M163.8, Y47D9A.4, str-40,
oig-2, Y48G8AL.12, Y73E7A.8, rbr-2, F23D12.2, sru-19, sru-31, gspd-1, EEED8.14, smg-3, frl-1, let-418, C54C6.11, Y39F10C.3, F32B5.3, D1054.19, T09D3.8, hint-1, grl-29, numr-2, mut-7, Y40H4A.2, Y54G2A.12, tmem-24, otpl-5,
nhx-5, F10E7.3, dmsr-1, ccnk-1, B0365.9, F46B3.23, daf-41, Y55D5A.4, F56A4.2, npl-4.1, K12B6.11, nrsn-1, trt-1, bre-1, F58A4.6, let-355, F55B11.2, lit-1, C39E6.2, cht-4, acr-23, ZK39.10, esyt-2, Y59C2A.3, F07C4.10,
K03B4.6, cogc-2, pat-2, ttr-2, urm-1, F53E4.2, F23F12.3, C27A12.4, cbp-2, F36F2.7, cel-1, dhs-22, R01H2.7, spe-29, ttr-50, T12D8.9, cmtr-2, E03G2.1, C32B5.7, R11.3, galt-1, C27B7.2, sshk-1, ced-7, nhr-206,
rnh-2, srw-103, T08B1.1, plx-2, nhr-84, ndx-7, hrde-4, C39D10.7, C23H5.12, M04C3.5, Y38E10A.24, K06A5.2, C31B8.9, C44C10.9, gtnt-30, F21D9.1, F41C6.7, nlp-49, clec-94, trp-1, daf-11, F29C6.1, F14B8.6, bath-28, F45D11.15,
F07G6.5, H04D03.6, btbd-10, sec-24.2, B0304.4, cpg-3, pos-1, prmt-4, cal-4, C43D7.4, R12B2.8, sut-1, W09C3.4, R02E12.4, C34D10.1, C50E3.5, W09D10.5, aars-1, aat-1, C16D2.1, cox-5A, best-1, acy-3, T20G5.8, F54D10.7,
srx-114, ttr-25, F49E2.5, col-87, Y20F4.4, sri-6, nspg-3, npp-20, ccar-1, Y69E1A.8, rme-6, mif-1, K12H4.7, M60.4, T28A8.6, irg-4, gst-6, Y37A1A.3, C06B3.16, mboa-1, Y54G9A.5, K07H8.5, gldi-1, C06E1.7, ZK721.3,
glb-1, cec-4, F35C5.3, C54G6.3, srz-102, metl-5, frm-1, dap-1, lgc-16, sur-5, F26C11.1, dpy-27, C23H5.11, ergo-1, C15F1.1, srbc-26, mdt-4, Y47G7B.2, bli-3, kbrl-1, F53A9.1, dph-1, clpr-2, Y44A6D.3, C49G9.2,
algn-12, elpc-3, W08F4.5, nphp-1, T21C12.8, Y17D7B.3, T28D9.11, Y50E8A.10, C44E4.5, F41H8.1, prp-3, sbsp-1, F53F1.6, eif-2A, F54F12.2, ugt-47, R13A1.7, T08G3.6, mdt-6, dpff-1, srh-98, gap-1, ins-13, F20D6.10, str-109,
mltn-7, F13H8.3, T16G12.1, str-141, rol-1, spp-31, snpc-3.3, cebp-2, cln-3.3, F35A5.1, pfk-1.2, nhr-139, T25B6.6, W02B12.1, F21A9.2, acdh-2, T08A9.13, srg-37, Y73B6BL.31, apd-3, sdz-7, nrfl-1, T26E3.7, clp-10, C18F10.2,
C04F12.8, tba-9, pmr-1, pot-2, emb-5, dpy-8, ZC412.10, C16A11.5, ZK1307.8, Y62F5A.10, C15B12.8, C25D7.5, kars-1, Y43D4A.5, F47B8.8, K01A2.9, sra-24, klo-2, ttm-5, C52A11.5, F09C6.15, F58F9.9, sre-41, twk-14, csn-2,
K09C6.2, eor-2, chdh-1, twk-7, C55B7.11, Y73F8A.10, dao-3, C24H12.1, R10E8.8, nlp-13, srh-223, Y71F9B.14, C50B8.6, lat-2, rad-54.L2, rol-3, F23H11.5, M01G5.1, K02E11.11, Y71H2B.11, nspa-2, C41D11.10, uso-1, C16A11.10, cyn-1,
oac-10, rsp-6, math-39, str-256, arrd-27, ptr-5, lec-6, cgr-1, acbp-4, far-4, Y39A3B.7, C45G9.2, Y71H2AM.1, Y79H2A.2, R10E11.5, D2024.4, nhr-204, egrh-1, W07B8.4, gtf-2H5, gex-4, hid-1, C30E1.7, C05D10.4, C01G12.13,
elk-2, pqm-1, C23G10.11, M117.3, Y75B8A.32, R07B7.8, F13D12.5, calm-1, aqp-3, hot-7, dct-16, tofu-4, nep-8, T23F4.1, srw-91, H20J04.7, Y57E12B.4, F16H6.9, swsn-2.2, nspd-6, F12F6.8, abt-4, ins-28, K08E7.5, krr-1,
nhr-134, ZC487.1, Y54G2A.21, R07A4.2, R107.9, gna-1, sysm-1, sra-35, F54D5.3, nhr-146, mct-4, nas-3, Y4C6A.1, Y73B3B.3, gex-5, F43C11.8, hrpl-1, sra-33, R05D3.6, hum-2, gst-15, K06B9.4, haf-8, abhd-14, F59D6.1,
mob-3, ndub-3, srw-72, ddx-46, Y50D7A.11, T26E4.4, ash-2, gphr-2, D1086.11, ceh-75, D2092.4, B0507.9, set-19, F55B12.2, clec-191, C25H3.16, H14E04.3, E02H9.9, phyh-1, Y105C5A.1285, C34E10.10, C50E3.7, tag-97, snt-1, C14E2.3,
pyk-1, col-168, C54D2.6, srg-40, col-95, lias-1, F47B7.5, Y113G7B.11, C09B9.7, repo-1, B0261.9, ZC84.7, ZC239.13, ceh-91, F22F7.2, asna-1, decr-1.2, C34E7.3, cts-1, npr-33, gfrl-1, Y34D9A.3, elpc-1, flp-1, T28H10.2,
ZK1290.15, C44C11.6, Y19D10B.4, Y94H6A.12, ZK673.5, emb-30, C17H12.5, ascc-1, R09E10.6, F15D4.4, F35F10.7, Y82E9BR.9, ZK1055.7, str-232, W01B6.5, nspb-2, B0228.9, F29D10.1, spch-2, W01C9.2, msp-38, Y55D5A.3, lsm-5, Y58A7A.3, fbxa-113,
C16C10.1, arr-1, F47B10.4, tcab-1, sip-1, D2096.10, col-132, Y55F3AM.13, wht-8, mrpl-30, mlcd-1, igcm-3, B0228.8, Y49E10.21, T23B3.1, dct-15, Y45F10D.15, srsx-27, clec-241, nhr-100, clc-27, lin-46, ldh-1, nas-30, syp-6,
alg-2, ceh-88, mrpl-37, Y57G7A.6, piki-1, pat-3, F58A6.2, Y71F9AL.10, srx-104, glel-1, C42D8.9, Y22D7AR.14, sri-4, gba-1, ncl-1, F55G11.7, egg-1, Y71G12A.4, tbc-7, idpp-16, slc-36.2, nlp-9, ZK354.3, F27C1.11, F37C4.6,
ptr-9, C34E11.4, F13A2.4, fbxa-164, srd-35, pfut-1, exc-15, Y38H6A.1, srd-55, kal-1, T19C4.1, C17G1.2, rpb-7, npr-10, col-3, txt-11, C44H4.6, C52B9.10, stau-1, ugt-22, col-14, T20F7.1, K09F6.9, asns-2, F22F7.7,
Y18D10A.26, T04F3.1, R07E5.5, ogdh-2, nucb-1, R02D5.10, nduf-5, lgc-15, F20D1.3, F55A3.7, irld-43, dgtr-1, R12E2.15, Y55F3C.4, glb-19, fbxa-45, irg-2, F52E1.5, add-1, ZC404.15, C10E2.5, F37C12.21, lyst-1, spex-3, unc-46,
T27A8.2, F28H1.5, F13A7.1, cut-6, pph-4.1, C30G12.2, F20D6.8, mrps-33, R02F2.5, str-230, eipr-1, mig-2, F57G4.10, T19D12.9, daf-31, F40F8.4, H12I13.3, hach-1, tmem-17, elt-1, srh-30, pitr-2, W03A5.4, sec-24.1, W03D2.11,
T02E1.6, exc-5, sqv-3, hpo-27, F48E3.2, C31C9.6, exl-1, Y52D5A.2, oac-54, Y32H12A.8, F49E11.2, best-13, F38G1.3, nlp-28, grl-6, C39B5.2, W03G1.2, K10D11.6, mrps-16, mutd-1, ebax-1, bath-45, cdr-1, lem-3, ttr-52,
abtm-1, B0205.12, W06H8.2, mdt-22, hsp-90, B0281.6, D2005.3, nhr-153, F25E5.9, kel-8, C34H4.2, C09D4.6, C07D10.1, F57G12.1, R105.1, srw-87, B0244.6, C27F2.6, Y102A11A.1, mrps-14, oac-9, mes-2, F49E12.7, F23A7.4, F33H12.1,
C23H3.2, lst-1, Y43F8B.24, klo-1, R07E5.6, CD4.11, chil-15, somi-1, nabp-1, F38A1.13, F01D5.7, T05E12.8, W07A12.4, Y53H1A.7, H01G02.1, cyn-11, F57B1.5, srd-48, apn-1, str-31, pgp-3, C27D8.3, T24D3.2, Y50D4C.5, Y62H9A.11,
F53C3.3, K07D4.4, F14F8.8, T08D2.8, Y53G8AR.1, fbxa-52, T13B5.9, vet-2, rsef-1, C44F1.1, R02F2.6, asp-2, mltn-4, chil-22, mth-1, trip-4, F42A10.6, T06E4.5, acr-10, T08G5.7, Y54E2A.7, Y75B8A.33, mcp-1, C09G9.3, srw-44,
tbcc-1, C11H1.8, F38A1.9, rsy-1, F55E10.5, C10B5.3, dct-17, bgnt-1.7, C54C8.3, gmn-1, srv-2, srx-53, F35E8.6, gbh-2, daz-1, scl-21, gpdh-3, C50D2.2, cdr-4, gtnt-13, cisd-3.1, ppgn-1, ipla-3, K10G4.3, col-182,
knl-1, cnc-5, cnep-1, pod-1, sdhb-1, haf-2, Y73B6BL.44, F10E9.3, C50E3.9, pqn-72, W09D6.1, phf-32, cpg-8, inft-2, fbxb-95, F43G9.21, srlf-2, K08D8.3, srj-44, ZK1193.3, F59B1.8, vps-22, Y39B6A.1, C30G7.4, bnc-1,
romo-1, C25A8.5, F23F12.12, K12D9.1, R144.19, C33D3.4, F53A9.8, nsph-4.3, hyl-1, T05H4.11, sesn-1, T07D3.4, twk-29, mltn-5, snb-5, C09B8.3, ngat-1, mdt-30, lim-7, F08F8.7, ampd-1, T26H8.4, str-30, Y82E9BR.3, rps-4,
cyn-12, C07A4.3, dsl-3, fbxa-206, Y17G7B.17, madf-5, lst-5, tyms-1, C49G7.10, srx-77, glb-13, K07A1.6, pals-39, K03C7.3, eel-1, gtnt-37, C48B4.9, gld-1, Y56A3A.6, ced-11, R13H4.5, tgs-1, eat-5, C36E8.4, lhfp-4,
btb-16, mfsc-1, trxr-2, nhr-165, B0024.4, cld-9, spsp-1, mthf-1, K07A12.5, sre-15, rfgp-2, C50D2.1, K10C3.5, R09H10.1, kle-2, F57F4.1, flp-24, C01B7.7, K02D3.2, Y7A5A.13, F26E4.3, Y43D4A.6, Y37E11B.1, C14B9.3, F53B1.9,
sgo-1, ver-1, madd-2, clec-62, srd-29, C18H7.10, C26C6.10, C50A2.7, srx-24, acdh-1, W02D7.11, lars-1, Y116F11B.11, npr-5, unc-9, phat-8, ZK593.9, F14D7.8, R08F11.4, pid-3, nhr-164, mett-10, arp-6, AC3.12, moma-1,
Y44A6D.1, F36A2.7, sms-3, xdh-1, ugt-16, C35E7.5, lgc-34, Y70G10A.3, T05E12.9, Y53F4B.5, K02E7.12, lbp-7, vha-10, Y48G1C.7, kola-4, nlp-21, Y37F4.6, F41C6.4, clec-100, T09B9.1, Y19D10A.11, clc-25, dop-1, ZK697.8, K02C4.2,
tag-280, clec-164, bgal-2, daf-15, col-61, pqn-22, clec-68, Y6G8.8, srm-1, K03H1.13, srlf-37, col-148, C36C5.4, Y37H2C.4, mdt-27, hsp-75, C37C3.10, Y50D4A.1, clec-96, srbc-82, got-1.2, C06C6.9, nspb-4, T27A1.3, nssp-67,
rpac-40, cas-1, col-38, W05F2.6, dct-8, iars-1, T09F3.5, F08D12.2, F56H11.2, K09C4.2, dot-1.1, spig-20, hmg-12, lron-11, F58A6.1, metr-1, C13A2.2, K10B3.1, chk-1, phkg-1, T06C10.3, C34D4.3, F19G12.1, sdc-2, srsx-21,
B0212.6, lron-14, B0303.4, srw-119, eps-8, lntl-1, mans-2, W03G11.3, rplp-2.2, rde-4, nhr-248, pho-6, cic-1, T25B6.5, cyp-13A8, Y67D8B.3, C33D9.8, msd-3, ZK1055.6, fbxa-215, exc-1, C54F6.5, vps-34, Y111B2A.1, ZK1058.3,
ddx-23, T02G6.11, eif-3.H, Y110A2AL.3, ile-2, dpyd-1, Y11D7A.19, F54H5.5, gck-1, hlh-12, irg-3, puf-6, F35E12.9, T22C8.6, T28A11.2, ndua-8, vig-1, mff-1, T14G8.3, R03H10.1, ddx-17, K07H8.2, F43C1.7, Y60A3A.24, C48B4.10,
mrg-1, CE7X_3.1, flp-25, pgal-1, fbxb-53, C53A3.3, fbxa-86, grsp-1, irg-5, idpa-3, F02H6.6, nud-2, rfc-4, fbxa-37, Y67A6A.1, F38B6.2, tim-1, ZK938.10, Y26D4A.21, T27A1.2, pqm-96, C16B8.2, F09G2.2, mboa-4, hpo-12,
mat-3, chil-19, Y57A10A.8, E02H4.4, ZK856.18, F46F5.1, C36E6.2, F53B3.3, fat-3, metl-1, sre-51, golg-5, cdgs-1, ntr-2, vps-60, C06A6.4, F16G10.11, klp-12, F46B6.13, C46A5.6, shw-1, Y50D4C.2, R10H10.7, scl-12, T26C5.2,
B0554.3, srv-4, cubn-1, F31D4.8, F40G12.6, mtm-5, cdk-14, clec-44, Y47D3A.20, cyp-25A4, ZK353.3, upb-1, hxk-2, glo-1, F57C12.6, T12A2.5, C47E12.14, C13E3.1, F07B7.8, cku-80, uri-1, R107.2, Y37F4.3, sru-47, M03E7.1,
Y39A3A.4, nlp-3, ZK742.4, D1086.10, F58A3.3, C50C3.1, exos-1, oac-30, glb-4, F07G11.1, K02E10.4, srv-32, gst-8, best-8, M04C3.2, F58D5.6, fahd-1, B0391.3, W06D12.6, Y59H11AR.4, F54D8.6, dhs-3, lgc-33, C48B6.4, sre-2,
sra-4, oac-13, fard-1, C25G4.2, H21P03.10, Y69A2AR.16, tin-13, C09D4.2, rab-28, Y39B6A.29, dnj-10, B0280.7, M60.6, T16G1.5, C26F1.3, K02E2.7, lido-1, Y45F10B.13, unc-1, F52D10.4, Y40C5A.4, gdi-1, F14D7.2, msp-77, cutl-8,
Y82E9BR.19, F54C4.4, str-15, T20F10.5, F58B4.7, T27E7.1, acox-1.6, prhg-1, mgrn-1, clec-13, B0310.1, pqn-24, blos-8, srt-17, C25D7.9, R05D7.1, dhhc-4, Y59E9AR.9, doxa-1, acp-1, Y105C5A.1270, grl-31, T23G11.11, F26F2.13, T22B2.1,
F10E7.11, mls-1, phf-5, F22D3.4, ubh-4, cyp-35B1, W01A11.1, C10A4.3, str-2, T05F1.15, srx-33, R155.4, F36H12.9, ZC239.5, R07B7.2, lagr-1, Y52B11B.1, Y41G9A.5, ncs-1, F49D11.10, Y71A12B.2, F25E2.2, ZK856.5, C05C10.3, srw-89,
F55C7.2, best-19, Y71G12B.30, F02C9.1, T23F1.3, F57B9.1, clec-252, pugs-11, F46F11.1, haly-1, cut-5, zipt-17, chil-5, ZC581.7, C46E10.1, wrt-9, fbxc-25, C28H8.7, H12I13.6, T02H6.6, gly-2, R07G3.8, mcm-10, Y45G5AM.4, F39F10.5,
srg-14, E02C12.6, Y55B1BR.5, T11G6.5, octr-1, aex-4, dmsr-10, trim-21, asp-8, mpst-6, pcrg-1, msp-81, pigx-1, C52B9.4, nhr-277, B0361.11, T21H8.5, Y71H2AM.3, F59B2.14, bus-2, egg-3, eyg-1, nas-8, F29C12.6, R06A10.1,
F14D2.5, zim-3, aakb-2, C40H1.7, srab-1, dsb-3, T22B7.8, hst-1, xpa-1, C36B7.6, M02D8.5, C06E1.11, M03B6.4, W02H5.5, hrdl-1, app-1, srz-25, gldr-2, bca-2, Y105E8B.9, txdc-9, lido-5, trx-2, C02D5.2, F46C5.4,
fbxa-174, srw-77, cyn-7, C54E10.1, clec-6, T02G6.5, C50H2.4, ipgm-1, mxt-1, hlh-28, cep-1, T19D12.5, M01F1.8, nssp-65, vrk-1, nlp-19, tdpo-1, irg-7, sra-1, hbl-1, C29E4.14, ZK973.1, VY35H6BL.2, F18A11.2, pqn-39,
Y54G2A.44, Y65B4A.2, npp-16, mrpl-58, C33A12.3, srx-85, pad-1, T22C1.12, Y37E11AM.2, vet-1, mct-1, F52H3.6, cct-2, Y38F1A.1, F09G8.7, rpom-1, cars-1, nhr-109, stc-1, pold-2, DH11.2, F13H10.3, trpp-12, smrc-1, latd-1

Transcription factor: cfi-1 (AT-rich interactive domain-containing protein cfi-1)
